Organism: Homo sapiens
Source: Harmonizome dataset GWAS Catalog SNP-Phenotype Associations
Set type: phenotype
Association: gene-phenotype associations by manual GWAS curation
Measurement: genetic association by data aggregation from genome-wide association and other genetic association studies

Genes (3):
MICB, PLCE1, RBFOX1

Gene set: Dengue shock syndrome
A dengue disease that involves the most severe form of dengue fever, has_material_basis_in Dengue virus [NCBITaxon:12637] with four serotypes (Dengue virus 1, 2, 3 and 4), which are transmitted_by Aedes mosquito bite. The infection has_symptom easy bruising, has_symptom blood spots, has_symptom bleeding gums, and has_symptom nosebleeds. It is accompanied by circulatory collapse, involves hypotension, narrow pulse pressure (less than or equal to 20mm Hg), or frank shock. The shock occurs after two to six days of symptoms, followed by collapse, weak pulse, and blueness around the mouth. (Human Disease Ontology, DOID_0050125)
Link: https://www.ebi.ac.uk/gwas/search?query=Dengue shock syndrome
